Organism: Mus musculus
Source: Gene Ontology annotations
Aspect: biological process
Evidence codes: IBA biological aspect of ancestor; IDA direct assay; IEA electronic annotation; IGI genetic interaction; IMP mutant phenotype; ISO sequence orthology

Genes annotated directly (15):
- Cd209a (CD209a antigen): acts upstream of or within, ISO
- Cd28 (CD28 antigen): involved in, IEA
- Clec2i (C-type lectin domain family 2, member i): acts upstream of or within, IMP PMID:16143319
- Ctla4 (cytotoxic T-lymphocyte-associated protein 4): involved in, IEA
- Ctnnb1 (catenin beta 1): acts upstream of or within, IMP (regulates T cell proliferation) PMID:14608382
- Ebi3 (Epstein-Barr virus induced gene 3): involved in, IEA; ISO
- Il27 (interleukin 27): acts upstream of or within, IDA PMID:12121660 | involved in, IEA; IBA; ISO
- Lgals3 (lectin, galactose binding, soluble 3): involved in, ISO
- Rac2 (Rac family small GTPase 2): involved in, IMP PMID:11581314
- Sos1 (SOS Ras/Rac guanine nucleotide exchange factor 1): acts upstream of or within, IGI with Sos2 PMID:24043312 | involved in, IEA
- Sos2 (SOS Ras/Rho guanine nucleotide exchange factor 2): acts upstream of or within, IGI with Sos1 PMID:24043312 | involved in, IEA
- Tnfrsf1b (tumor necrosis factor receptor superfamily, member 1b): involved in, IMP (occurs in macrophage; occurs in spleen; occurs in microglial cell; occurs in spleen) PMID:28052249; IBA
- Tnfsf18 (tumor necrosis factor (ligand) superfamily, member 18): involved in, IDA PMID:14608036
- Vtcn1: involved in, IEA
- Znhit1 (zinc finger, HIT domain containing 1): acts upstream of or within, IDA PMID:19501046

Further genes annotated to more specific terms (174):
Scgb1a1, Lrrc32, Arg1, Ripk2, Cd59a, Irf1, Irgm1, Fadd, Sh3rf1, Cd81, Tgfbr2, Prnp, Prkar1a, Il6st, Pla2g2d, Slc7a1, Cdkn2a, Pde5a, Foxp3, Peli1, Tnfrsf21, Il1a, Il6, Foxj1, Traf6,
Ccr2, Nckap1l, Cd80, Cd55, Cd40lg, Cd59b, Ido1, Ccl19, Slc4a2, Dhps, Jak2, Sdc4, Lep, Mad1l1, Icosl, Cblb, Slc4a1, Tmem131l, Btla, Pdcd1lg2, Cd274, Ptprc, Stat5a, Il12b, Il18,
Spta1, Efnb1, H2-DMb2, Cd1d1, Ceacam1, Blm, Arg2, Card11, Zap70, Nr5a2, Il12rb1, Jak3, Ccl5, H2-Aa, Ifng, Il1b, Ripk3, Cd4, Sash3, Il12rb2, Glmn, Slfn1, Tnfsf13b, Gpam, Igfbp2,
Cd24a, Syk, Stat5b, Slamf1, Ihh, Cd6, Lmo1, Bmi1, Marchf7, Adk, Il20rb, Bmp4, Erbb2, Lgals9, Il23a, Selenok, Cd44, Ptpn6, Pla2g2f, Sftpd, Il2, Aif1, Il4, Ptpn11, Ccr7,
Vsig4, Btnl2, H2-DMb1, Zc3h12d, Rc3h1, Twsg1, Ptpn22, Crtam, Hmgb1, Ppp3ca, Cd46, Rps3, Dlg5, Btn2a2, Nck2, Shh, Rasal3, Xcl1, Epo, Cd276, Spn, Il12a, Cd3e, Tnfrsf14, Clec4g,
Itch, Il4i1, Cd209c, Pnp, Il15, Laptm5, Casp3, Tgfb1, Gpnmb, Mapk8ip1, Gnrh1, Nck1, Vsir, Itgal, Cd86, Ripor2, Ager, Tfrc, Tnfsf9, Coro1a, Tnfsf4, Ccdc88b, Il2ra, Il23r, Tarm1,
Pycard, Ndfip1, Carmil2, Dnaja3, Zbtb7b, Cd209e, Cebpb, Cd55b, Tyk2, Havcr2, Zp3, Anxa1, Vcam1, Pla2g5, Dlg1, Cd244a, Tnfrsf13c, Hes1, Prkcq, Il21, Igf2, Pawr, Scrib, Igf1

GO term: regulation of T cell proliferation
Any process that modulates the frequency, rate or extent of T cell proliferation.
Identifier: GO:0042129
Synonyms: regulation of T lymphocyte proliferation; regulation of T-cell proliferation; regulation of T-lymphocyte proliferation
Parent terms: is a regulation of lymphocyte proliferation; is a regulation of T cell activation
Regulates: regulates T cell proliferation
Child terms with annotated genes: regulation of immature T cell proliferation (13); positive regulation of T cell proliferation (112); negative regulation of T cell proliferation (72); regulation of activated T cell proliferation (41); regulation of T cell homeostatic proliferation (4); regulation of alpha-beta T cell proliferation (44)
